Gene set: SNUC2A_LARGE_INTESTINE
Species: Homo sapiens
Database: Harmonizome dataset CCLE Cell Line Proteomics
Description: Colon Adenocarcinoma cell line (Cancer Cell Line Encyclopedia)
Link: https://depmap.org/portal/cell_line/SNUC2A_LARGE_INTESTINE
Set type: cell line
Association: gene-cell line associations by differential expression of genes across cell lines
Measurement: protein expression by mass spectrometry

Genes (339):
ACSL5, TMEM230, FMC1, KMT2E, DYNLT1, RFX1, UQCC4, EZH1, CLDN1, RRP9, NRAS, PCIF1, SYBU, ELOVL1, DOCK10, YJU2B, CD14, RNASEH1, HMGCR, KLHL22, SMIM13, KIF16B, SPTLC2, RHBDD3, TMEM164,
CDH3, MRPS12, CACNA2D1, KRAS, RHOT2, MTG2, POLR2H, THYN1, PIGO, MAN2A1, USP42, FGD3, NCKAP1, CD74, NR2F1, GTPBP2, CORO2A, SPTBN1, SMARCA5, NOC4L, SAAL1, PRKDC, APOL1, GNG7, AACS,
MIEF1, FMNL3, PRPH, CD99L2, AURKA, ATR, TICAM1, TPBG, CSTF2T, SYNE2, LSM2, B4GALT4, FRMD5, PRMT2IP, PHF1, CST6, SLC50A1, CELF2, RAPGEF1, FAM111A, RPS27A, MYO1G, FAM110A, MOB3A, METTL14,
RPS6KA5, PPIH, ZNF574, TANC1, AHDC1, RSF1, FGGY, RPL7A, TPI1, CDC42EP2, GSTCD, TTI2, TTC27, LIG1, VGLL4, SDF2, SETD1B, EXPH5, ACOT8, TP53I11, PRKCD, DIDO1, YWHAE, TRIP11, NIPSNAP1,
MYL12A, PDE12, TLK2, EPN1, CIT, G3BP2, COLEC12, PHF12, BNIP3L, JADE3, TMBIM6, SETX, CNTRL, PKHD1L1, GFPT2, TBC1D8B, PAAF1, POLD2, PTPMT1, SCN11A, PFN1, SGTB, NUBPL, PLD2, RNF220,
CLDN7, VWA1, KHDRBS1, PHC2, ARL8A, TEAD3, AARS2, ATF6B, RPL13, IFRD1, POTEF, SLC38A10, PRKAR1A, STK3, RNF5, EIF2S3, VPS28, CEP152, LPGAT1, ABRAXAS1, RGP1, UGGT1, LPCAT2, EXOSC7, NPTXR,
DCUN1D3, TMCC2, RNF2, NCKAP5L, AMBRA1, STARD3NL, HGFAC, ANKRD17, TRMT5, HDAC1, MTRF1L, PIGG, ERI1, STN1, IDH3B, TOMM22, MRPL23, DIPK2A, FBLN1, SLC25A35, TIMMDC1, FAM114A2, HIVEP1, PRODH, ACTMAP,
SLC2A3, CST7, SNRPF, BEND5, TUBB2B, NEU1, SUPT16H, PPP6C, NRCAM, HEXIM1, MYO10, SEMA7A, RXRG, CHCHD7, RTF1, PLEC, RFXANK, LRRC47, PICALM, RAD23B, MCFD2, SRC, DOCK9, STAMBPL1, CDC42,
AKAP1, LRPPRC, FER1L4, HELZ, ZNF608, ZNF143, SLIT1, GTF2IRD1, CHPF2, NCOA6, PDAP1, RUVBL1, ALOX5, NDUFS8, EPC1, MAVS, SMARCAD1, ERBB4, KLC1, SUGP1, MTA3, PDHX, RPS26, SLC9A1, BPNT1,
POLDIP3, AKAP9, RABL3, CTNNB1, UQCC2, EMC9, UHRF2, TOP1, SYNGR2, GDE1, MTRES1, ZNHIT2, SMC6, RCAN3, HNRNPDL, SLC6A6, MSH3, STX6, CSE1L, LTBP2, SHPRH, LPIN3, HLA-C, HCRT, RPUSD3,
TTC9C, RRP1B, MCRIP2, S100A6, TMEM63B, RICTOR, NDEL1, RGL2, SERPINB6, RHOA, PCNA, ZC3H7B, SEMA3C, AFAP1L2, PSAT1, MRPL41, PPIA, ZNF48, EFCAB14, RBL1, ANKRD30A, CLDND1, WNK1, SLC4A7, PRIM2,
GLIPR1, RARS2, TTI1, CORO1B, AUP1, APLP2, ARPC1B, NHSL3, LAMC1, BAG3, IGBP1, POLR3H, MMS22L, DCAF11, CDH6, DENND4C, PDHB, PPP1R14C, PHLDB1, PTGR3, SULT1A1, PON2, CUX1, DCBLD2, MUS81,
MPC1, BAX, NSD2, RPL4, YTHDF3, BST1, LRWD1, RUSF1, COPS4, MARCHF7, LTA4H, ERCC2, AKR1B1, RBFOX2, HELLS, NT5C3A, PIGK, H1-5, ABCC1, MYH2, GNAI1, DYNC1LI2, DUS2, CFDP1, NUDT9,
TNFSF13B, ITGA1, RP2, SRSF10, AKAP6, SFI1, OAS3, STEAP4, INTS12, CCDC175, RAB9A, CBLL1, TMCO6, CAST
